# Survival motor neuron complex - gem4a variant (SMN-C)

Organism: Drosophila melanogaster
Source: FlyBase gene groups

Members (5):
Gem2, Glos, Smn, Gem3, rig

Identifier: FBgg0000462
Parent terms: subgroup of Survival motor neuron complex variants (SMN-CPX)
